microRNA set: LILRA4
Species: Homo sapiens
Database: miEAA, miRTarBase mature

microRNAs (1):
hsa-miR-26b-5p
